Organism: Homo sapiens
Source: miEAA, GO Annotations indirect mature

microRNAs (708):
hsa-let-7a-5p, hsa-let-7b-5p, hsa-let-7c-5p, hsa-let-7d-5p, hsa-let-7e-5p, hsa-let-7f-5p, hsa-let-7g-5p, hsa-let-7i-5p, hsa-miR-1-3p, hsa-miR-1-5p, hsa-miR-100-5p, hsa-miR-101-3p, hsa-miR-103a-2-5p, hsa-miR-103a-3p, hsa-miR-106a-5p, hsa-miR-106b-5p, hsa-miR-107, hsa-miR-10b-3p, hsa-miR-1182, hsa-miR-1185-5p, hsa-miR-1197, hsa-miR-1204, hsa-miR-1207-5p, hsa-miR-122-5p, hsa-miR-1225-3p,
hsa-miR-1225-5p, hsa-miR-1227-5p, hsa-miR-1229-3p, hsa-miR-1229-5p, hsa-miR-122b-5p, hsa-miR-1233-5p, hsa-miR-1236-3p, hsa-miR-1237-3p, hsa-miR-1238-3p, hsa-miR-124-3p, hsa-miR-1245b-3p, hsa-miR-1248, hsa-miR-1250-3p, hsa-miR-1252-3p, hsa-miR-1255a, hsa-miR-1255b-5p, hsa-miR-125a-5p, hsa-miR-125b-5p, hsa-miR-1265, hsa-miR-1267, hsa-miR-1273h-5p, hsa-miR-1276, hsa-miR-1277-5p, hsa-miR-1278, hsa-miR-128-1-5p,
hsa-miR-128-2-5p, hsa-miR-128-3p, hsa-miR-1285-3p, hsa-miR-1286, hsa-miR-129-5p, hsa-miR-1292-3p, hsa-miR-1294, hsa-miR-1295b-5p, hsa-miR-1296-3p, hsa-miR-1296-5p, hsa-miR-1303, hsa-miR-1304-3p, hsa-miR-1304-5p, hsa-miR-1305, hsa-miR-130b-3p, hsa-miR-130b-5p, hsa-miR-132-3p, hsa-miR-1321, hsa-miR-1323, hsa-miR-133a-3p, hsa-miR-133a-5p, hsa-miR-133b, hsa-miR-134-3p, hsa-miR-134-5p, hsa-miR-1343-3p,
hsa-miR-1343-5p, hsa-miR-135a-5p, hsa-miR-136-3p, hsa-miR-137-3p, hsa-miR-140-3p, hsa-miR-141-3p, hsa-miR-142-3p, hsa-miR-143-5p, hsa-miR-144-3p, hsa-miR-145-5p, hsa-miR-1468-5p, hsa-miR-146a-3p, hsa-miR-146a-5p, hsa-miR-146b-5p, hsa-miR-148a-5p, hsa-miR-148b-3p, hsa-miR-149-3p, hsa-miR-153-5p, hsa-miR-155-3p, hsa-miR-155-5p, hsa-miR-15a-5p, hsa-miR-15b-5p, hsa-miR-16-5p, hsa-miR-17-3p, hsa-miR-17-5p,
hsa-miR-181a-5p, hsa-miR-1827, hsa-miR-183-5p, hsa-miR-185-3p, hsa-miR-186-5p, hsa-miR-187-5p, hsa-miR-1909-3p, hsa-miR-190a-3p, hsa-miR-191-3p, hsa-miR-1910-3p, hsa-miR-1912-3p, hsa-miR-192-5p, hsa-miR-193a-3p, hsa-miR-193a-5p, hsa-miR-193b-3p, hsa-miR-195-5p, hsa-miR-196a-5p, hsa-miR-196b-5p, hsa-miR-1976, hsa-miR-199a-5p, hsa-miR-199b-5p, hsa-miR-19a-3p, hsa-miR-19b-1-5p, hsa-miR-19b-3p, hsa-miR-200a-3p,
hsa-miR-200b-3p, hsa-miR-200c-3p, hsa-miR-202-3p, hsa-miR-203a-3p, hsa-miR-204-5p, hsa-miR-205-5p, hsa-miR-208a-5p, hsa-miR-208b-5p, hsa-miR-20a-3p, hsa-miR-20a-5p, hsa-miR-20b-5p, hsa-miR-21-5p, hsa-miR-211-3p, hsa-miR-2116-5p, hsa-miR-2117, hsa-miR-214-3p, hsa-miR-215-5p, hsa-miR-216a-3p, hsa-miR-218-5p, hsa-miR-219a-5p, hsa-miR-22-3p, hsa-miR-22-5p, hsa-miR-221-3p, hsa-miR-222-3p, hsa-miR-224-3p,
hsa-miR-2276-3p, hsa-miR-2392, hsa-miR-23a-5p, hsa-miR-23b-5p, hsa-miR-24-3p, hsa-miR-2467-5p, hsa-miR-25-3p, hsa-miR-2681-3p, hsa-miR-2681-5p, hsa-miR-2682-3p, hsa-miR-26b-5p, hsa-miR-27a-3p, hsa-miR-27a-5p, hsa-miR-27b-3p, hsa-miR-27b-5p, hsa-miR-2861, hsa-miR-29a-3p, hsa-miR-29a-5p, hsa-miR-300, hsa-miR-301a-5p, hsa-miR-301b-3p, hsa-miR-301b-5p, hsa-miR-302a-5p, hsa-miR-302b-3p, hsa-miR-302b-5p,
hsa-miR-302c-5p, hsa-miR-302d-5p, hsa-miR-3074-5p, hsa-miR-30a-3p, hsa-miR-30a-5p, hsa-miR-30b-3p, hsa-miR-30b-5p, hsa-miR-30d-3p, hsa-miR-30e-3p, hsa-miR-3116, hsa-miR-3121-3p, hsa-miR-3122, hsa-miR-3124-3p, hsa-miR-3126-5p, hsa-miR-3127-3p, hsa-miR-3127-5p, hsa-miR-3133, hsa-miR-3135b, hsa-miR-3140-3p, hsa-miR-3148, hsa-miR-3150a-3p, hsa-miR-3150b-3p, hsa-miR-3157-5p, hsa-miR-3161, hsa-miR-3163,
hsa-miR-3166, hsa-miR-3175, hsa-miR-3180-5p, hsa-miR-3182, hsa-miR-3183, hsa-miR-3184-5p, hsa-miR-3187-3p, hsa-miR-3187-5p, hsa-miR-3188, hsa-miR-3189-5p, hsa-miR-3190-3p, hsa-miR-3191-5p, hsa-miR-3192-5p, hsa-miR-3199, hsa-miR-32-3p, hsa-miR-32-5p, hsa-miR-320a-3p, hsa-miR-323b-5p, hsa-miR-326, hsa-miR-328-5p, hsa-miR-329-3p, hsa-miR-329-5p, hsa-miR-330-3p, hsa-miR-331-3p, hsa-miR-335-3p,
hsa-miR-335-5p, hsa-miR-338-3p, hsa-miR-33a-5p, hsa-miR-340-3p, hsa-miR-34a-5p, hsa-miR-34b-3p, hsa-miR-3605-5p, hsa-miR-3606-3p, hsa-miR-3609, hsa-miR-3619-5p, hsa-miR-362-3p, hsa-miR-3622a-3p, hsa-miR-3622b-3p, hsa-miR-3622b-5p, hsa-miR-3652, hsa-miR-3659, hsa-miR-365a-5p, hsa-miR-365b-5p, hsa-miR-3660, hsa-miR-3662, hsa-miR-3665, hsa-miR-3667-3p, hsa-miR-367-5p, hsa-miR-3672, hsa-miR-3675-5p,
hsa-miR-3679-5p, hsa-miR-3681-3p, hsa-miR-3681-5p, hsa-miR-3689a-3p, hsa-miR-3689b-3p, hsa-miR-3689c, hsa-miR-3689d, hsa-miR-369-5p, hsa-miR-3690, hsa-miR-370-3p, hsa-miR-371a-3p, hsa-miR-374c-3p, hsa-miR-375-3p, hsa-miR-376b-5p, hsa-miR-376c-5p, hsa-miR-377-5p, hsa-miR-378a-3p, hsa-miR-378g, hsa-miR-381-5p, hsa-miR-382-3p, hsa-miR-3912-5p, hsa-miR-3913-5p, hsa-miR-3915, hsa-miR-3921, hsa-miR-3928-3p,
hsa-miR-3929, hsa-miR-3934-3p, hsa-miR-3940-5p, hsa-miR-3941, hsa-miR-3943, hsa-miR-3973, hsa-miR-3975, hsa-miR-410-3p, hsa-miR-423-5p, hsa-miR-424-5p, hsa-miR-4251, hsa-miR-4253, hsa-miR-4270, hsa-miR-4273, hsa-miR-4278, hsa-miR-4279, hsa-miR-4280, hsa-miR-4284, hsa-miR-4294, hsa-miR-4300, hsa-miR-4310, hsa-miR-4315, hsa-miR-4318, hsa-miR-4323, hsa-miR-4326,
hsa-miR-4329, hsa-miR-4330, hsa-miR-4423-5p, hsa-miR-4427, hsa-miR-4430, hsa-miR-4434, hsa-miR-4435, hsa-miR-4436a, hsa-miR-4438, hsa-miR-4441, hsa-miR-4447, hsa-miR-4458, hsa-miR-4464, hsa-miR-4472, hsa-miR-4478, hsa-miR-4480, hsa-miR-4482-3p, hsa-miR-4484, hsa-miR-4485-5p, hsa-miR-4486, hsa-miR-4491, hsa-miR-4492, hsa-miR-4498, hsa-miR-449a, hsa-miR-4500,
hsa-miR-4505, hsa-miR-4506, hsa-miR-4507, hsa-miR-4509, hsa-miR-450a-1-3p, hsa-miR-450b-5p, hsa-miR-4510, hsa-miR-4516, hsa-miR-4517, hsa-miR-4524b-3p, hsa-miR-4525, hsa-miR-4526, hsa-miR-4530, hsa-miR-4537, hsa-miR-455-3p, hsa-miR-4638-3p, hsa-miR-4639-3p, hsa-miR-4643, hsa-miR-4645-3p, hsa-miR-4648, hsa-miR-4649-3p, hsa-miR-4650-3p, hsa-miR-4652-3p, hsa-miR-4653-5p, hsa-miR-4654,
hsa-miR-4657, hsa-miR-4658, hsa-miR-466, hsa-miR-4668-5p, hsa-miR-4672, hsa-miR-4677-3p, hsa-miR-4677-5p, hsa-miR-4679, hsa-miR-4680-3p, hsa-miR-4693-3p, hsa-miR-4693-5p, hsa-miR-4700-3p, hsa-miR-4701-5p, hsa-miR-4708-3p, hsa-miR-4712-3p, hsa-miR-4716-3p, hsa-miR-4722-3p, hsa-miR-4722-5p, hsa-miR-4723-3p, hsa-miR-4727-3p, hsa-miR-4728-5p, hsa-miR-4731-3p, hsa-miR-4737, hsa-miR-4739, hsa-miR-4740-3p,
hsa-miR-4743-3p, hsa-miR-4744, hsa-miR-4748, hsa-miR-4753-3p, hsa-miR-4756-5p, hsa-miR-4760-5p, hsa-miR-4763-3p, hsa-miR-4766-5p, hsa-miR-4768-3p, hsa-miR-4768-5p, hsa-miR-4769-5p, hsa-miR-4775, hsa-miR-4784, hsa-miR-4789-3p, hsa-miR-4789-5p, hsa-miR-4790-3p, hsa-miR-4790-5p, hsa-miR-4796-3p, hsa-miR-4797-5p, hsa-miR-4801, hsa-miR-484, hsa-miR-485-5p, hsa-miR-486-3p, hsa-miR-488-5p, hsa-miR-490-5p,
hsa-miR-491-5p, hsa-miR-493-3p, hsa-miR-497-5p, hsa-miR-498-5p, hsa-miR-499a-3p, hsa-miR-499b-3p, hsa-miR-5000-3p, hsa-miR-5001-5p, hsa-miR-5010-5p, hsa-miR-5011-5p, hsa-miR-503-3p, hsa-miR-504-3p, hsa-miR-511-3p, hsa-miR-513a-3p, hsa-miR-513a-5p, hsa-miR-513c-3p, hsa-miR-515-5p, hsa-miR-5187-3p, hsa-miR-5187-5p, hsa-miR-5189-5p, hsa-miR-518a-5p, hsa-miR-5190, hsa-miR-5191, hsa-miR-519d-3p, hsa-miR-519e-5p,
hsa-miR-520a-5p, hsa-miR-520b-3p, hsa-miR-520d-3p, hsa-miR-520d-5p, hsa-miR-520e-3p, hsa-miR-522-3p, hsa-miR-524-5p, hsa-miR-525-5p, hsa-miR-526b-3p, hsa-miR-526b-5p, hsa-miR-527, hsa-miR-532-5p, hsa-miR-541-3p, hsa-miR-541-5p, hsa-miR-542-5p, hsa-miR-545-5p, hsa-miR-548aa, hsa-miR-548ac, hsa-miR-548ae-3p, hsa-miR-548ah-3p, hsa-miR-548ah-5p, hsa-miR-548aj-3p, hsa-miR-548am-3p, hsa-miR-548an, hsa-miR-548ap-3p,
hsa-miR-548aq-3p, hsa-miR-548av-5p, hsa-miR-548aw, hsa-miR-548az-5p, hsa-miR-548bb-3p, hsa-miR-548c-3p, hsa-miR-548d-3p, hsa-miR-548h-3p, hsa-miR-548j-3p, hsa-miR-548k, hsa-miR-548l, hsa-miR-548o-3p, hsa-miR-548p, hsa-miR-548s, hsa-miR-548t-3p, hsa-miR-548t-5p, hsa-miR-548v, hsa-miR-548x-3p, hsa-miR-548z, hsa-miR-550b-2-5p, hsa-miR-552-3p, hsa-miR-552-5p, hsa-miR-5571-5p, hsa-miR-558, hsa-miR-5582-3p,
hsa-miR-5583-3p, hsa-miR-5584-5p, hsa-miR-5586-3p, hsa-miR-559, hsa-miR-5591-5p, hsa-miR-564, hsa-miR-5689, hsa-miR-5691, hsa-miR-5692a, hsa-miR-5693, hsa-miR-5695, hsa-miR-5696, hsa-miR-5698, hsa-miR-5703, hsa-miR-574-3p, hsa-miR-574-5p, hsa-miR-577, hsa-miR-578, hsa-miR-5787, hsa-miR-579-3p, hsa-miR-582-5p, hsa-miR-588, hsa-miR-590-3p, hsa-miR-593-3p, hsa-miR-599,
hsa-miR-601, hsa-miR-603, hsa-miR-604, hsa-miR-605-3p, hsa-miR-6068, hsa-miR-607, hsa-miR-6072, hsa-miR-6077, hsa-miR-6079, hsa-miR-6083, hsa-miR-6085, hsa-miR-6086, hsa-miR-6090, hsa-miR-612, hsa-miR-6124, hsa-miR-6127, hsa-miR-6129, hsa-miR-6130, hsa-miR-6133, hsa-miR-6134, hsa-miR-615-3p, hsa-miR-617, hsa-miR-622, hsa-miR-625-5p, hsa-miR-626,
hsa-miR-627-3p, hsa-miR-628-5p, hsa-miR-630, hsa-miR-634, hsa-miR-635, hsa-miR-642a-3p, hsa-miR-642b-3p, hsa-miR-647, hsa-miR-6499-3p, hsa-miR-6501-5p, hsa-miR-6504-3p, hsa-miR-6505-3p, hsa-miR-651-3p, hsa-miR-6511a-3p, hsa-miR-6511a-5p, hsa-miR-6511b-3p, hsa-miR-6513-5p, hsa-miR-6515-3p, hsa-miR-6516-5p, hsa-miR-654-5p, hsa-miR-661, hsa-miR-664b-3p, hsa-miR-665, hsa-miR-670-3p, hsa-miR-671-5p,
hsa-miR-6715a-3p, hsa-miR-6721-5p, hsa-miR-6722-3p, hsa-miR-6726-3p, hsa-miR-6726-5p, hsa-miR-6727-3p, hsa-miR-6728-3p, hsa-miR-6728-5p, hsa-miR-6730-3p, hsa-miR-6731-5p, hsa-miR-6732-5p, hsa-miR-6734-3p, hsa-miR-6739-3p, hsa-miR-6741-3p, hsa-miR-6742-3p, hsa-miR-6744-5p, hsa-miR-6747-3p, hsa-miR-6753-5p, hsa-miR-6754-5p, hsa-miR-6756-3p, hsa-miR-6756-5p, hsa-miR-6757-3p, hsa-miR-6757-5p, hsa-miR-6758-5p, hsa-miR-6760-5p,
hsa-miR-6761-5p, hsa-miR-6762-3p, hsa-miR-6762-5p, hsa-miR-6763-5p, hsa-miR-6765-5p, hsa-miR-6766-5p, hsa-miR-6767-3p, hsa-miR-6768-3p, hsa-miR-6769a-3p, hsa-miR-6769b-3p, hsa-miR-6769b-5p, hsa-miR-6770-5p, hsa-miR-6774-5p, hsa-miR-6778-3p, hsa-miR-6778-5p, hsa-miR-6779-5p, hsa-miR-6780a-3p, hsa-miR-6780a-5p, hsa-miR-6781-3p, hsa-miR-6783-3p, hsa-miR-6784-3p, hsa-miR-6785-5p, hsa-miR-6790-5p, hsa-miR-6794-3p, hsa-miR-6794-5p,
hsa-miR-6795-5p, hsa-miR-6799-5p, hsa-miR-6802-3p, hsa-miR-6805-3p, hsa-miR-6805-5p, hsa-miR-6807-5p, hsa-miR-6808-5p, hsa-miR-6809-3p, hsa-miR-6809-5p, hsa-miR-6813-5p, hsa-miR-6817-3p, hsa-miR-6819-3p, hsa-miR-6823-5p, hsa-miR-6825-5p, hsa-miR-6826-5p, hsa-miR-6827-5p, hsa-miR-6828-5p, hsa-miR-6833-3p, hsa-miR-6833-5p, hsa-miR-6834-5p, hsa-miR-6838-5p, hsa-miR-6839-3p, hsa-miR-6840-3p, hsa-miR-6845-3p, hsa-miR-6845-5p,
hsa-miR-6849-5p, hsa-miR-6851-5p, hsa-miR-6852-5p, hsa-miR-6856-5p, hsa-miR-6860, hsa-miR-6862-3p, hsa-miR-6862-5p, hsa-miR-6864-3p, hsa-miR-6868-3p, hsa-miR-6873-3p, hsa-miR-6873-5p, hsa-miR-6875-5p, hsa-miR-6876-3p, hsa-miR-6877-3p, hsa-miR-6877-5p, hsa-miR-6880-5p, hsa-miR-6881-3p, hsa-miR-6883-5p, hsa-miR-6884-5p, hsa-miR-6885-5p, hsa-miR-6887-5p, hsa-miR-6890-3p, hsa-miR-6891-3p, hsa-miR-6893-3p, hsa-miR-6893-5p,
hsa-miR-7-1-3p, hsa-miR-7-5p, hsa-miR-7106-5p, hsa-miR-7109-5p, hsa-miR-7110-3p, hsa-miR-7111-3p, hsa-miR-7114-5p, hsa-miR-7151-3p, hsa-miR-7152-5p, hsa-miR-7156-3p, hsa-miR-7156-5p, hsa-miR-7157-5p, hsa-miR-7160-5p, hsa-miR-7161-3p, hsa-miR-744-3p, hsa-miR-759, hsa-miR-761, hsa-miR-762, hsa-miR-765, hsa-miR-766-3p, hsa-miR-766-5p, hsa-miR-7845-5p, hsa-miR-7847-3p, hsa-miR-7977, hsa-miR-8052,
hsa-miR-8054, hsa-miR-8055, hsa-miR-8057, hsa-miR-8061, hsa-miR-8062, hsa-miR-8063, hsa-miR-8080, hsa-miR-8085, hsa-miR-8485, hsa-miR-873-5p, hsa-miR-875-5p, hsa-miR-877-3p, hsa-miR-887-3p, hsa-miR-888-3p, hsa-miR-891a-3p, hsa-miR-891b, hsa-miR-892a, hsa-miR-892c-3p, hsa-miR-892c-5p, hsa-miR-9-3p, hsa-miR-920, hsa-miR-92a-2-5p, hsa-miR-92a-3p, hsa-miR-93-5p, hsa-miR-934,
hsa-miR-936, hsa-miR-939-3p, hsa-miR-939-5p, hsa-miR-940, hsa-miR-942-5p, hsa-miR-944, hsa-miR-98-5p, hsa-miR-99b-3p

microRNA set: regulation of ERK1 and ERK2 cascade (GO:0070372)
